Organism: Homo sapiens
Source: TransmiR v3, ChIP-seq

Level 1: binding at a predicted promoter (200):
hsa-mir-582, hsa-mir-4422, hsa-mir-7846, hsa-mir-6129, hsa-mir-3179-3, hsa-mir-1469, hsa-mir-7854, hsa-mir-181c, hsa-mir-1302-10, hsa-mir-6080, hsa-mir-3686, hsa-mir-612, hsa-mir-10392, hsa-mir-6822, hsa-mir-6823, hsa-mir-3529, hsa-mir-6880, hsa-mir-3908, hsa-mir-5693, hsa-mir-495, hsa-mir-12136, hsa-mir-7113, hsa-mir-615, hsa-mir-6785, hsa-mir-7973-2,
hsa-mir-758, hsa-mir-5698, hsa-mir-5186, hsa-mir-2115, hsa-mir-4442, hsa-mir-1972-1, hsa-mir-4420, hsa-mir-4645, hsa-mir-6722, hsa-mir-197, hsa-mir-23a, hsa-mir-29c, hsa-mir-3679, hsa-mir-4513, hsa-mir-2861, hsa-mir-4670, hsa-mir-5584, hsa-mir-3941, hsa-mir-616, hsa-mir-4425, hsa-mir-151a, hsa-mir-5093, hsa-mir-617, hsa-mir-329-2, hsa-mir-3202-2,
hsa-mir-1284, hsa-mir-1302-3, hsa-mir-618, hsa-mir-26b, hsa-mir-423, hsa-mir-5682, hsa-mir-6512, hsa-mir-542, hsa-mir-422a, hsa-mir-6769b, hsa-mir-6730, hsa-mir-4316, hsa-mir-6504, hsa-mir-4439, hsa-mir-6813, hsa-mir-146b, hsa-mir-6077, hsa-mir-4325, hsa-mir-378a, hsa-mir-548h-3, hsa-mir-629, hsa-mir-6716, hsa-mir-126, hsa-mir-4469, hsa-mir-3925,
hsa-mir-141, hsa-mir-107, hsa-mir-450a-1, hsa-mir-329-1, hsa-mir-1234, hsa-mir-4312, hsa-mir-4655, hsa-mir-4691, hsa-mir-607, hsa-mir-4642, hsa-mir-3179-2, hsa-mir-3193, hsa-mir-4270, hsa-mir-548h-2, hsa-mir-29b-2, hsa-mir-125b-2, hsa-mir-320e, hsa-mir-5787, hsa-mir-6863, hsa-mir-4285, hsa-mir-4505, hsa-mir-4496, hsa-mir-3919, hsa-mir-5010, hsa-mir-99a,
hsa-mir-4729, hsa-mir-6756, hsa-mir-181d, hsa-mir-4304, hsa-mir-5196, hsa-mir-6832, hsa-mir-6529, hsa-mir-3960, hsa-mir-6734, hsa-mir-548z, hsa-mir-1200, hsa-mir-4648, hsa-mir-379, hsa-mir-1976, hsa-mir-7155, hsa-mir-606, hsa-mir-3605, hsa-mir-6777, hsa-mir-7159, hsa-mir-4485, hsa-mir-3179-1, hsa-mir-3124, hsa-mir-1302-8, hsa-mir-425, hsa-mir-24-2,
hsa-mir-1197, hsa-mir-4526, hsa-mir-6076, hsa-mir-298, hsa-mir-550b-1, hsa-mir-548at, hsa-mir-4497, hsa-mir-371b, hsa-mir-759, hsa-mir-6853, hsa-mir-1229, hsa-mir-494, hsa-mir-10397, hsa-mir-4437, hsa-mir-548c, hsa-mir-12119, hsa-mir-6859-2, hsa-mir-11401, hsa-mir-1972-2, hsa-mir-33b, hsa-mir-10398, hsa-mir-9-3, hsa-mir-4772, hsa-mir-4674, hsa-mir-27a,
hsa-mir-411, hsa-mir-198, hsa-mir-3675, hsa-mir-4260, hsa-mir-323a, hsa-mir-4632, hsa-mir-5087, hsa-mir-4688, hsa-mir-6830, hsa-mir-5190, hsa-mir-150, hsa-mir-4436b-1, hsa-mir-4680, hsa-mir-5702, hsa-mir-191, hsa-mir-450a-2, hsa-mir-943, hsa-mir-1303, hsa-mir-4457, hsa-mir-450b, hsa-mir-3614, hsa-mir-6763, hsa-mir-4296, hsa-mir-4489, hsa-mir-4669,
hsa-mir-200c, hsa-mir-5571, hsa-mir-6731, hsa-mir-661, hsa-mir-3945, hsa-mir-664a, hsa-mir-543, hsa-mir-1193, hsa-mir-4736, hsa-mir-296, hsa-mir-6728, hsa-mir-6515, hsa-mir-22, hsa-mir-299, hsa-mir-4747, hsa-mir-5696, hsa-mir-3190, hsa-mir-5088, hsa-mir-6746, hsa-mir-4315-2, hsa-mir-3186, hsa-mir-380, hsa-mir-548v, hsa-let-7c, hsa-mir-1237

Level 2: binding at a promoter supported by high-throughput data (72):
- hsa-mir-1288
- hsa-mir-1290
- hsa-mir-1292
- hsa-mir-146a
- hsa-mir-1539
- hsa-mir-1908
- hsa-mir-1914
- hsa-mir-199b
- hsa-mir-21
- hsa-mir-223
- hsa-mir-3115
- hsa-mir-3128
- hsa-mir-3134
- hsa-mir-3142
- hsa-mir-3146
- hsa-mir-3154
- hsa-mir-3157
- hsa-mir-342
- hsa-mir-3611
- hsa-mir-3922
- hsa-mir-4448
- hsa-mir-4451
- hsa-mir-4506
- hsa-mir-4512
- hsa-mir-4518
- hsa-mir-4646
- hsa-mir-4651
- hsa-mir-4657
- hsa-mir-4661
- hsa-mir-4673
- hsa-mir-4695
- hsa-mir-4727
- hsa-mir-4738
- hsa-mir-4750
- hsa-mir-5001
- hsa-mir-5009
- hsa-mir-5091
- hsa-mir-5094
- hsa-mir-5697
- hsa-mir-6070
- hsa-mir-6125
- hsa-mir-628
- hsa-mir-647
- hsa-mir-6516
- hsa-mir-6718
- hsa-mir-6741
- hsa-mir-6751
- hsa-mir-6755
- hsa-mir-6758
- hsa-mir-6766
- hsa-mir-6771
- hsa-mir-6776
- hsa-mir-6802
- hsa-mir-6803
- hsa-mir-6804
- hsa-mir-6816
- hsa-mir-6825
- hsa-mir-6844
- hsa-mir-6847
- hsa-mir-6849
- hsa-mir-6859-3
- hsa-mir-6869
- hsa-mir-6874
- hsa-mir-6875
- hsa-mir-6878
- hsa-mir-6882
- hsa-mir-762
- hsa-mir-7847
- hsa-mir-7848
- hsa-mir-7850
- hsa-mir-7976
- hsa-mir-939

Transcription factor: JMJD1C (jumonji domain containing 1C)
